Organism: Escherichia coli K-12
Source: Gene Ontology annotations
Aspect: molecular function
Evidence codes: EXP inferred from experiment; IBA biological aspect of ancestor; IDA direct assay; IEA electronic annotation

Genes annotated directly (2):
- ygeY (putative peptidase YgeY): enables, IBA
- argE: enables, EXP PMID:10684608; IDA PMID:1551850; IEA; IBA

GO term: acetylornithine deacetylase activity
Catalysis of the reaction: N2-acetyl-L-ornithine + H2O = acetate + L-ornithine.
Identifier: GO:0008777
Parent terms: is a hydrolase activity, acting on carbon-nitrogen (but not peptide) bonds, in linear amides; is a deacetylase activity
